Organism: Bos taurus
Source: Gene Ontology annotations
Aspect: biological process
Evidence codes: IEA electronic annotation; ISS sequence or structural similarity

Genes annotated directly (1):
- OSR1 (odd-skipped related transcription factor 1): involved in, ISS; IEA

GO term: renal vesicle progenitor cell differentiation
The process in which relatively unspecialized cells acquire specialized structural and/or functional features that characterize the renal vesicle progenitor cells of the kidney as it progresses from its formation to the mature state. A renal vesicle progenitor cell is a cell that will give rise to terminally differentiated cells of the renal vesicle without self-renewing.
Identifier: GO:0072184
Parent terms: is a cell differentiation involved in kidney development; part of renal vesicle development
